Gene set: cutaneous finger syndactyly
Species: Homo sapiens
Database: Harmonizome dataset HPO Gene-Disease Associations
Description: A soft tissue continuity in the A/P axis between two fingers that extends distally to at least the level of the proximal interphalangeal joints, or a soft tissue continuity in the A/P axis between two fingers that lies significantly distal to the flexion crease that overlies the metacarpophalangeal joint of the adjacent fingers. (Human Phenotype Ontology, HP_0010554)
Link: http://compbio.charite.de/hpoweb/showterm?id=HP:0010554
Set type: phenotype
Association: gene-phenotype associations by mapping disease genes to disease phenotypes
Measurement: association by data aggregation

Genes (21):
- HOXD13 (homeobox D13)
- MEGF8 (multiple EGF like domains 8)
- PIEZO2 (piezo type mechanosensitive ion channel component 2)
- KCTD1 (potassium channel tetramerization domain containing 1)
- FGFR2 (fibroblast growth factor receptor 2)
- LMBR1 (limb development membrane protein 1)
- FRAS1 (Fraser extracellular matrix complex subunit 1)
- NOG (noggin)
- NECTIN1 (nectin cell adhesion molecule 1)
- PAX3 (paired box 3)
- FAT4 (FAT atypical cadherin 4)
- ORC1 (origin recognition complex subunit 1)
- GRIP1 (glutamate receptor interacting protein 1)
- ROR2 (ROR family WNT receptor 2)
- WDR19 (WD repeat domain 19)
- FREM2 (FRAS1 related extracellular matrix 2)
- NECTIN4 (nectin cell adhesion molecule 4)
- DCHS1 (dachsous cadherin-related 1)
- CCBE1 (collagen and calcium binding EGF domains 1)
- LRP4 (LDL receptor related protein 4)
- IRF6 (interferon regulatory factor 6)
